positive regulation of protein deubiquitination
Saccharomyces cerevisiae S288C, Gene Ontology annotations

Any process that activates or increases the frequency, rate or extent of protein deubiquitination.

Identifier: GO:1903003
Synonyms: positive regulation of deubiquitination; positive regulation of protein deubiquitinylation; positive regulation of protein deubiquitylation; up regulation of deubiquitination; up regulation of protein deubiquitination; up regulation of protein deubiquitinylation
Parent terms: is a regulation of protein deubiquitination; is a positive regulation of protein modification by small protein conjugation or removal
Regulates: positively regulates protein deubiquitination
Aspect: biological process
Evidence codes: IDA direct assay

Genes annotated directly (1):
- BRO1 (Bro1p): involved in, IDA (has input DOA4) PMID:17446860
